Gene set: monoatomic cation transmembrane transport
Species: Homo sapiens
Database: Harmonizome dataset GO Biological Process Annotations 2025
Link: http://amigo.geneontology.org/amigo/term/GO:0098655
Set type: biological process
Association: gene-biological process associations from curated gene annotations
Measurement: association by literature curation

Genes (305):
ABCB7, ABCB8, ABCC8, ABCC9, ANO6, ASIC1, ASIC2, ASIC3, ASIC4, ASIC5, ASPH, ATP12A, ATP1A2, ATP1A3, ATP1A4, ATP1B1, ATP1B3, ATP2A1, ATP2A2, ATP2A3, ATP2B4, ATP2C1, ATP2C2, ATP4A, ATP4B,
ATP5F1B, ATP5MC1, ATP5MF, ATP5PO, ATP6AP1, ATP6AP2, ATP6V0A1, ATP6V0A2, ATP6V0A4, ATP6V0B, ATP6V0C, ATP6V0D1, ATP6V0E1, ATP6V0E2, ATP6V1A, ATP6V1B1, ATP6V1B2, ATP6V1C1, ATP6V1D, ATP6V1E1, ATP6V1F, ATP6V1H, CACNA1A, CACNA1C, CACNA1D,
CACNA1G, CACNA1S, CACNA2D4, CACNB1, CACNB2, CACNG1, CCDC51, CNGA1, CNGA2, CNGA3, CNGA4, CNGB1, CNGB3, DMAC2L, FXYD2, GAS6, GPRIN1, GRIN2A, GRIN2B, GRIN2C, GRIN2D, GRIN3A, GRIN3B, HCN1, HCN2,
HCN3, HCN4, HPN, HVCN1, ITGAV, KCNA1, KCNA10, KCNA2, KCNA3, KCNA4, KCNA5, KCNA6, KCNA7, KCNB1, KCNB2, KCNC1, KCNC2, KCNC3, KCNC4, KCND1, KCND2, KCND3, KCNE1, KCNE2, KCNF1,
KCNG1, KCNG2, KCNG3, KCNG4, KCNH1, KCNH2, KCNH3, KCNH4, KCNH5, KCNH6, KCNH7, KCNH8, KCNJ10, KCNJ11, KCNJ16, KCNJ2, KCNJ3, KCNJ5, KCNJ8, KCNK1, KCNK10, KCNK12, KCNK13, KCNK15, KCNK16,
KCNK17, KCNK18, KCNK2, KCNK3, KCNK4, KCNK5, KCNK6, KCNK7, KCNMA1, KCNN1, KCNN2, KCNN3, KCNN4, KCNQ1, KCNQ2, KCNQ3, KCNQ4, KCNQ5, KCNS1, KCNS2, KCNS3, KCNT1, KCNT2, KCNU1, KCNV1,
KCNV2, LRRC26, LRRC38, LRRC52, LRRC55, MCOLN1, MCOLN2, MCOLN3, NALCN, NNT, NOX5, ORAI1, OTOP1, OTOP2, OTOP3, P2RX1, P2RX2, P2RX3, P2RX4, P2RX5, P2RX6, P2RX7, PKD1, PKD1L3, PKD2L1,
PRKD2, RNASEK, ROMO1, RYR3, SCARA5, SCN10A, SCN11A, SCN1A, SCN1B, SCN2A, SCN3A, SCN3B, SCN4A, SCN4B, SCN5A, SCN7A, SCN8A, SCN9A, SCNN1A, SCNN1B, SCNN1D, SCNN1G, SLC11A1, SLC11A2, SLC12A1,
SLC12A2, SLC12A3, SLC12A4, SLC12A6, SLC12A7, SLC1A3, SLC24A1, SLC24A3, SLC24A4, SLC24A5, SLC29A4, SLC30A1, SLC30A10, SLC30A2, SLC30A3, SLC30A4, SLC30A5, SLC30A8, SLC31A1, SLC36A1, SLC36A2, SLC36A3, SLC39A1, SLC39A10, SLC39A11,
SLC39A13, SLC39A14, SLC39A2, SLC39A3, SLC39A4, SLC39A5, SLC39A6, SLC39A7, SLC39A8, SLC39A9, SLC40A1, SLC41A1, SLC41A2, SLC46A1, SLC4A11, SLC4A4, SLC4A8, SLC4A9, SLC6A1, SLC6A11, SLC6A12, SLC6A13, SLC6A14, SLC6A15, SLC6A16,
SLC6A17, SLC6A18, SLC6A19, SLC6A2, SLC6A20, SLC6A3, SLC6A4, SLC6A5, SLC6A6, SLC6A7, SLC6A8, SLC6A9, SLC8A1, SLC8A2, SLC8A3, SLC9A1, SLC9A2, SLC9A3, SLC9A4, SLC9A5, SLC9A7, SLC9A8, SLC9A9, SLC9C1, SLC9C2,
TCIRG1, TMCO1, TMEM165, TMEM175, TPCN2, TRPA1, TRPC1, TRPC3, TRPC4, TRPC4AP, TRPC5, TRPC6, TRPC7, TRPM1, TRPM2, TRPM3, TRPM4, TRPM5, TRPM6, TRPM7, TRPM8, TRPV1, TRPV2, TRPV3, TRPV4,
TRPV5, TRPV6, UCP1, UCP2, UCP3
